aconitate decarboxylase activity
Gallus gallus, Gene Ontology annotations

Catalysis of the reaction: cis-aconitate + H+ = CO2 + itaconate.

Identifier: GO:0047613
Parent terms: is a carboxy-lyase activity
Aspect: molecular function
Evidence codes: IEA electronic annotation

Genes annotated directly (2):
- ACOD1L (aconitate decarboxylase 1-like): enables, IEA
- ACOD1 (aconitate decarboxylase 1): enables, IEA
